Organism: Homo sapiens
Source: Enrichr library GeDiPNet 2023
Set type: genes associated with a disease
Resource: http://gedipnet.bicnirrh.res.in/

Genes (74):
GATA3, VWA7, IFNA2, KLHDC8B, ATM, NCOA5, RNF43, CIB3, ULK4, CASP10, GAP43, HLA-DRB9, GATA3-AS1, HLA-DPA3, MPIG6B, GSTP1, PTPN22, AHI1, BAG6, CCHCR1, REL, CLSTN2, NCAPH2, ACOXL-AS1, LY6G6C,
PBX2, HBS1L, CLEC16A, DTNB, LPP, DKC1, BAK1, ELL2, COL11A2, BMF, FASLG, FAS, CFLAR, CSF3, NCK1, ITK, POU2AF1, MTHFD2, TH2LCRR, COL14A1, HLA-DRA, TCF3, NRSN1, GAL, PRRC2A,
RASGRP1, UGT1A1, TNFAIP3, SOCS1, ACOXL, REL-DT, TNFRSF8, NFKBIA, CDK2, PVT1, LY6G6D, GGNBP1, GRAMD1B, IL13, PRKCD, CD274, RELN, MICB, MIR4435-2HG, PTPN1, TCF4, HLA-DRB1, SP140, AAGAB

Gene set: Hodgkin Disease
